Phenotype: chemical compound accumulation: increased (oleic acid)
Species: Saccharomyces cerevisiae S288C
Database: Saccharomyces Genome Database phenotype annotations
Parent terms: is a chemical compound accumulation: increased

Genes whose perturbation gives this phenotype (3):
- BRR6 (Brr6p): conditional, classical genetics, reduced temperature (16°C) PMID:26432634
- APQ12 (Apq12p): null, classical genetics, reduced temperature (16°C) PMID:26432634
- BRL1 (Brl1p): conditional, classical genetics, reduced temperature (16°C), similar results with brl1-2 PMID:26432634
